inviable after spore germination, multiple cell divisions, normal morphology
Schizosaccharomyces pombe, PomBase single-locus phenotype annotations

A phenotype in which a spore germinates to produce a cell of normal morphology (i.e. size, shape, and structure) that undergoes two or more rounds of cell division, and then dies.

Identifier: FYPO:0001110
Synonyms: inviable following spore germination, multiple cell divisions, normal morphology; inviable germinated spore, multiple cell divisions, normal morphology; lethal after spore germination, multiple cell divisions, normal morphology
Parent terms: is a inviable after spore germination, multiple cell divisions

Genes whose perturbation gives this phenotype (16):
- pgr1 (glutathione reductase Pgr1;glutathione-disulfide reductase Pgr1): pgr1delta (deletion, cell growth assay) PMID:9287302
- cdc27 (DNA polymerase delta subunit Cdc27): cdc27-delta37-372 (partial_amino_acid_deletion, Not assayed or wild type, cell growth assay) PMID:8887553
- sds22 (serine/threonine protein phosphatase PP1 regulatory subunit Sds22): sds22delta (deletion, cell growth assay) PMID:1846086
- ost2 (oligosaccharyltransferase epsilon subunit Ost2): ost2delta (deletion, microscopy) PMID:23697806
- cnd2 (condensin complex non-SMC subunit Cnd2): cnd2delta (deletion, microscopy) PMID:23697806
- vrs2 (valine--tRNA (Val) ligase Vrs2/Vas2): vrs2delta (deletion, cell growth assay) PMID:20106903
- taf3 (transcription factor TFIID complex subunit Taf3): taf3delta (deletion, microscopy) PMID:23697806
- tti2 (protein Tti2): tti2delta (deletion, microscopy) PMID:27935167
- tel2 (TTT co-chaperone complex LRR repeat subunit Tel2): tel2delta (deletion, cell growth assay) PMID:17189249; tel2delta (deletion, microscopy) PMID:27935167
- rrp46 (exosome subunit Rrp46): rrp46delta (deletion, microscopy) PMID:23697806
- dbp2 (DEAD-box ATP-dependent RNA helicase DBP2): dbp2delta (deletion, cell growth assay) PMID:1996094
- mug135 (protein mug135): tdk1delta (deletion, microscopy) PMID:23697806
- cut14 (condensin complex SMC subunit Smc2): cut14delta (deletion, microscopy) PMID:23697806
- tsr1 (ribosome biogenesis protein Tsr1): tsr1delta (deletion, microscopy) PMID:23697806
- mdm28 (putative potassium ion transporter Mdm28): mdm38delta (deletion, microscopy) PMID:23697806
- utp10 (U3 snoRNP-associated protein Utp10): utp10delta (deletion, microscopy) PMID:23697806
